# NR3C1 (nuclear receptor subfamily 3 group C member 1)

Organism: Homo sapiens
Source: ChEA3 tissue library, adipose
Content: genes co-expressed with the factor in samples of this tissue

Co-expressed genes (300):
FOXN2, CCDC50, ZNF24, ANO6, SETD7, RMND5A, PKN2, CPED1, ZBTB44, ATF2, GHR, PCMTD1, DPP8, ARPP19, CEP120, ACVR1C, ZC3H11A, PPM1A, RNF180, BNIP2, NR1D2, RB1CC1, CILK1, KRIT1, SENP6,
MKLN1, ZNF441, OXR1, MAP3K2, ATE1, MBTD1, CASD1, AC013461.1, AGTPBP1, KLHL24, DENND11, SLK, TBC1D4, KIF13A, MPDZ, PTPN4, KAT2B, APPL1, ZDHHC21, CERT1, DDHD2, KMT5B, EIF4EBP2, PIKFYVE, DDR2,
ZDHHC17, ZMYND11, POLI, PREX2, PTGER3, KANSL1L, SESTD1, AKAP11, NBN, CD2AP, CEP57, HBP1, PPP4R3B, TASOR, SORBS1, GPBP1, APOL6, ACBD5, SCAF11, SGK3, ITSN2, ZNF25, MBNL1, PJA2, SMAD4,
THUMPD1, FHIP2A, BRAF, AFTPH, RGS22, WWP1, PIK3CA, BCL2, RNF38, SAMD8, PIK3CB, FBXO3, NSD3, ZNF33A, GNAI1, CREBRF, ALG10B, CSDE1, ANGEL2, NRIP1, ELAPOR2, PRKAR1A, STAU2, CCNT2, MIS18BP1,
KTN1, COL25A1, ZBTB33, BTBD8, SPAG9, FOXJ3, RNF19A, REV1, ESYT2, SP1, ZNF84, MTURN, SMAD5, STRN, ITCH, PDS5A, PTPN11, TAPT1, STX7, N4BP2L2, PRKAR2B, SH3GLB1, EFCAB14, PHLDB2, U2SURP,
APPBP2, ABCA5, THAP12, EIF4E3, EXOC5, ZNF704, PTGR3, RFC1, SERINC1, CEPT1, ATG14, CLASP2, ZKSCAN8, DICER1, TCF4, ZNF680, ESR1, GABPA, CRBN, METTL14, HCFC2, DLG1, ARHGEF6, EPB41L2, UBR3,
NR2C2, PHF10, CAT, ZNF148, HECA, MFSD8, ATP6V1C1, SENP7, CRYBG3, CEP126, RELCH, MSH3, NHLRC3, RAB3GAP2, EXOC6B, RCOR3, ZHX1, LRRC8C, SIK2, TBC1D12, MAPK8, STAG1, TBL1XR1, DZIP3, TAF9B,
LPGAT1, SEPSECS, ZNF354C, DNAJB14, TEAD1, TENT2, TTC3, ATG2B, MYSM1, PLCL1, CCNG2, CD46, KIDINS220, ASPA, MTMR12, RP11-632K20.7, USP47, BTAF1, ELK4, DCUN1D4, HIPK3, XRN1, ARL5A, FBXL3, BICRAL,
ST8SIA4, GCFC2, RBL2, DDX17, CEP162, PHKB, ZNF655, GOLGA4, FAM13A, PUS10, ZNF181, TMEM106B, SMARCA2, FCHO2, TMEM168, CPNE8, OGA, BMPR2, RBM26, FBXO11, ARB2A, CEP68, YTHDC1, PEX1, ZNF75D,
SCAI, SLU7, LVRN, MCC, CYP2R1, DDX59, RAB33B, ITGA1, ELF2, OGT, TTC33, ARHGAP19, UFL1, RASA2, USPL1, ARID4A, SLAIN2, KLF3, ZBTB10, KDM7A, AGO4, GPCPD1, TAB2, ZNF736, YIPF6,
KATNBL1, ADAM22, DOCK11, KLHDC10, GNAQ, SECISBP2L, ASPH, ZNF280D, TRMT13, CUL5, CCDC39, XIAP, YTHDC2, CAST, POLK, YES1, KRR1, SNX1, ZBTB41, GAB1, RBMS3, CPNE3, UBA2, ZNF326, ZMAT1,
RSBN1, YAP1, FRS2, CTPS2, HP1BP3, STAM2, NIPSNAP3B, CCSER2, MON2, PRP4K, DENND1B, PPP1R9A, KLF11, ERAP1, CPSF6, RABL3, PCF11, SLC35A3, LIFR, FRYL, PLEKHF2, DMTF1, DGKE, TENM1, PPP6R3
